# ZNF251 (zinc finger protein 251)

Organism: Homo sapiens
Source: ChEA3 tissue library, fibroblast
Content: genes co-expressed with the factor in samples of this tissue

Co-expressed genes (300):
BEND7P1, OR7E156P, AC092881.1, MTND6P6, RP11-763B22.11, OR7E29P, AC073264.6, RPS26P11, RP11-157J24.1, AC003989.4, KRT17P8, PRKY, KRT18P51, PLET1, YWHAZP4, ZBTB5, RPL10AP1, MTND5P16, CTBP2P1, MOSMO, HMGB1P24, RPL31P61, AC006026.1, FAM219B, RP11-51F16.9,
GPR22, TRMT112P3, CCDC186, SLC2A12, KRT18P23, ZNRF3, TAF1A, IGIP, CYCSP43, SAMD7, AC125238.2, TBCE, SUMO1P2, HYLS1, AP000925.2, HMGB1P44, RNF141, MTND4LP1, DNAJA1P1, LDHAP2, TCFL5, DPY19L1P2, RPL21P38, UBA3, ADCK1,
SHOC1, ABC8-43014700C16.1, NIFKP9, RP1-196A12.1, ARL16, NDUFB4P8, AC007969.4, CTC-340A15.1, RTL6, FAM204BP, IL17C, KRT18P49, RP11-689J19.1, DRD4, RP11-116B19.2, SOX9, RP11-333E13.2, AL596220.1, EEF2KMT, NF1P10, NUAK1, IGLV1-51, RPS3AP50, IL11RA, NAGPA,
SNRPA1, AC074338.4, CTC-412M14.5, RP13-235E23.1, TDG, RP11-252I14.2, HELQ, RP11-420K14.6, ZNF407, RP11-629O1.4, RP11-616K22.1, MED13P1, BRI3BPP1, RPL21P41, CNNM1, ZNF182, HNRNPA3P12, NLRC4, MIEF2, GLIPR1L1, FUNDC1, RPL23AP16, ZNF322P1, PABPC1P1, ZNF622,
AC131263.1, RP11-525G12.1, LINC01556, CA5B, PGM5P4, HRH1, C2orf92, ZMAT3, GFM1, MT1DP, CFAP61, COX7A2P2, GZF1, LTK, SP140L, EIF2A, CPT1C, NEK6, ABHD17B, CNRIP1, CDK15, TCEA1P4, ZNF236, RPS23P9, SDR16C6P,
GTF2IP23, RPL5P4, RPGR, SSX13P, RBM28, SPATA1, FAM133CP, ZNF419, MTMR9LP, POLR2M, TSPAN1, SCAF8, SLC4A11, RP1-249H1.3, NPM1P47, RPL35P9, ZNF335, GMPSP1, AC012354.8, BRD10, SYCP2, VSTM1, AC073333.1, RP11-956J14.2, MT1P1,
OR7E24, MTCO1P45, AC007394.3, CH17-258A22.4, RPSAP42, TASL, SCN8A, RERG, SEPTIN14P21, RP11-369K16.1, USP25, CTB-159G17.3, TTC21A, RPL35P4, EOGT, SERPINB11, RP11-681H10.1, RP4-654C18.1, ANKRD36, RP11-401L13.4, UVRAG, RPSAP52, RP11-243J16.8, PRDM5, RP11-249L21.4,
CCDC126, CAPN7, FTLP6, TUBB4AP1, RP11-224O19.4, AC004824.1, AC004824.2, TAF8, ZNF34, RP11-567M21.3, EEF1B2P8, BAG4, RP13-228J13.5, RAP1GDS1, RASA4CP, DPY19L2, PPP3CB, APTX, CCDC57, SPDYE6, RP11-697N18.3, ARHGAP28, BICDL2, HNRNPA1P5, ATG101,
BDH2, TRIM60, AL645728.1, OR7E35P, SNX30, NLRP5, RPL35P6, HMGB1P37, CTD-2547L16.3, TMEM170A, SPATA31G1, AL353898.1, BMS1P2, DIRAS2, SNX11, MTREX, TCAF1, RP11-608O8.2, RASL10B, IGHVII-30-43, AC243945.1, NECTIN4-AS1, PPP1R26, DCDC2, RP11-124D2.7,
RPL31P49, MBD5, SIN3A, KRT18P17, ITGAD, YWHAQP5, RP11-10F11.4, RP11-327P2.7, RENBP, SEPTIN7P5, PRDM15, MT1CP, DPYD, OSTCP2, BMS1P1, RP11-234A1.1, SIDT1, RP11-632K20.8, SHCBP1L, DUSP23, RNF111, IGHVII-20-3, RP11-624J6.2, PLG, LILRB4,
CRIPAK, TXNP3, LRMDA, AL353662.1, CENPBD1P, RP11-1396O13.2, GPATCH11, CTD-2370N5.3, INGX, UBA6, TRIP12, KIF13B, SPAG11B, RP11-271K11.6, TBC1D30, AC008759.1, CTC-471F3.5, RP1-37M3.8, RIOX1, LAMTOR5P1, CCDC142, PRICKLE1, AC009474.2, SUPT20H, RP13-198D9.4,
AL354828.2, RPSAP39, NYAP2, VAV1, TECTA, SLC34A2, BEST2, MEMO1P3, MTCO1P25, CWC27, VENTXP4, AC007347.1, KMT5B, MBNL1, KLF17, CEACAM1, SLC18A2, AGAP4, TIMM23B, CAB39P1, ABC7-42404400C24.1, DIPK2A, ODCP, RP11-77K12.7, OPN1SW
